heme O biosynthetic process
Pseudomonas aeruginosa PAO1, Gene Ontology annotations

The chemical reactions and pathways resulting in the formation of heme O, a derivative of heme containing a 17-carbon hydroxyethylfarnesyl side chain at position 8 of the tetrapyrrole macrocycle.

Identifier: GO:0048034
Synonyms: haem O biosynthesis; haem O biosynthetic process; heme O anabolism; heme O biosynthesis; heme O formation; heme O synthesis
Parent terms: is a heme biosynthetic process
Aspect: biological process
Evidence codes: IBA biological aspect of ancestor; IEA electronic annotation

Genes annotated directly (2):
- cyoE2: involved in, IBA; IEA
- PA0113 (protoheme IX farnesyltransferase): involved in, IEA
